developing vasculature of urogenital sinus
Mus musculus, Alliance of Genome Resources curated wild-type expression

Identifier: EMAPA:31532
Parent terms: part of urogenital sinus; part of developing vasculature of urinary system
Aspect: anatomical structure

Genes expressed here (1):
- Mmaa (methylmalonic aciduria (cobalamin deficiency) type A): (TS20, RNA in situ) PMID:23022071
